Compounds and their targets, DGIdb
Organism: Homo sapiens

5-FLUORO-6-AMIDO-UMP: UMPS (DTC)
SQUARUNKIN A: UNC119 (GuideToPharmacology)
FAMOXADONE: UQCR10 (DTC)
TERPESTACIN: UQCRB (DTC)
(+)-ALPHA-TOCOPHERYL SUCCINATE: USP1 (DTC)
BUNAMIDINE: USP1 (DTC)
METHYLBENZETHONIUM: USP1 (DTC)
FLAVIN ADENINE DINUCLEOTIDE: USP1 (DTC)
LONCHOCARPIC ACID: USP1 (DTC)
SEPIAPTERIN: USP1 (DTC)
AMYLMETACRESOL: USP1 (DTC)
PERFLUNAFENE: USP1 (DTC)
SCANDENIN: USP1 (DTC)
QUINALDINE BLUE: USP1 (DTC); BLM (DTC); THRB (DTC)
THONZONIUM: USP1 (DTC); CYP2D6 (DTC)
BENZETHONIUM: USP1 (DTC); CYP2D6 (DTC)
CL-976: USP1 (DTC); CYP3A4 (DTC)
MELITRACEN: USP1 (DTC); GMNN (DTC)
PIMETHIXENE MALEATE: USP1 (DTC); GMNN (DTC); AR (DTC)
MECETRONIUM: USP1 (DTC); HTT (DTC)
QUINOCIDE: USP1 (DTC); VDR (DTC)
SJB2-043: USP1 (inhibitor; GuideToPharmacology)
ML323: USP1 (inhibitor; GuideToPharmacology)
KSQ-4279: USP1 (inhibitor; GuideToPharmacology)
Tricyclic heterocycle derivative 4: USP14 (TTD)
PMID26077642-Compound-Figure3A: USP14 (TTD); UCHL5 (TTD)
IU1: USP14 (inhibitor; GuideToPharmacology)
VLX1570: USP14 (inhibitor; GuideToPharmacology)
CHAULMOSULFONE: USP2 (DTC)
ROBUSTIC ACID: USP2 (DTC); CYP3A4 (DTC); TP53 (DTC)
BAY-805: USP21 (inhibitor; GuideToPharmacology)
VIALININ A: USP5 (inhibitor; DTC, GuideToPharmacology)
PMID26077642-Compound-Vif2: USP7 (TTD)
PMID26077642-Compound-Vif1: USP7 (TTD)
COMPOUND 61 [PMID: 36221183]: USP8 (inhibitor; GuideToPharmacology); OTUB1 (inhibitor; GuideToPharmacology); USP1 (inhibitor; GuideToPharmacology)
EZUTROMID: UTRN (modulator; ChEMBL, TTD); AHR (inhibitor; GuideToPharmacology)
[125I]N-BIOTIN-[AHX0, BPA3]U-II (HUMAN): UTS2R (GuideToPharmacology)
SB-436811: UTS2R (TTD)
GSK1440115: UTS2R (TTD)
[BZ-PHE6]U-II (HUMAN): UTS2R (agonist; GuideToPharmacology)
